Agranular insular area, ventral part, layer 5
Mus musculus, Enrichr library Allen Brain Atlas

Set type: genes expressed above or below the brain average in a brain structure
Resource: http://www.brain-map.org/

Up-regulated or higher (301):
Gpd2, Polr2k, Cnot1, Gadd45b, Tnnc1, Rufy4, Gtf2h3, Etnk2, Ccdc116, Lrriq1, Plod2, Hgs, Rnf130, CYP4F22, Ei24, Traf4, Pxmp2, Pcdha9, Ephb6, Zfp647, Cacna1b, Nudcd3, Ap3s1, Grm3, Rbsn,
Omg, Ide, Xpr1, Pcdha12, Amfr, Fbxo42, Zmat5, Chsy3, Pgbd1, Mst1, Tbrg1, Otud6a, Zfp637, Lins1, C11ORF57, Ino80, Prph2, Prph, Tpd52, C5ORF52, Mrpl27, Myrip, Actl6b, Dpm2, Ptpn1, Thoc3,
Ercc5, Pou2f2, Clspn, Oprk1, Fli1, Scyl1, Rbm18, Fbln2, Tax1bp1, Arhgap25, Prkag2, Gadl1, Sema4f, Eipr1, Rxfp1, Fjx1, Pcsk9, Tmem120b, Mpp1, Diablo, Dusp3, Epn2, C10ORF90, Arhgap19, Lnx1,
Plk4, Pld4, Alg6, Psmd7, Gfra2, LOC102723545, Acbd6, Ankra2, Vps53, Myl4, Pdlim7, Smyd3, Ptbp1, Man1b1, Tmem11, Marchf5, Fcer2a, Naa16, Ndufc2, Tmem9, Pdrg1, Ralbp1, Eloc, Pnrc1, Islr2,
Lxn, Chmp4c, Fbxl3, Col4a1, Aga, Evi2b, Psip1, Psma7, Dnmbp, Leng9, Pkdrej, Slitrk5, Adad1, Pkn1, Apom, Prss12, Atoh8, Ankrd13c, Dnajc13, Rusc2, Aurka, Aco1, St14, Rab7, Vps37a,
CCL21, Rarb, Bok, Cask, Vps72, Irf5, Pir, Klk9, Pdia3, Ppp2cb, Trim14, Hace1, Krt80, Cdipt, Crnkl1, Tfpt, B4galt6, Ciao2a, Lime1, Cops8, Ubxn6, ZNF565, Bmp3, Naa25, Rdh12,
Tyrobp, Abl1, Ppm1g, Sh3gl3, Cyb5b, Npat, Dyrk1a, OR1S1, Kiss1, Mrpl44, Slx4, Fzr1, Bcas2, Hs3st2, Pon3, Nanos2, Pdlim1, Siglecg, Sdk1, Klhl21, Ddost, Ppfia3, Dkk2, Smpd1, Kctd11,
Gripap1, Ppp1r35, Aff3, Vta1, Adamts9, Gng2, Cpsf3, Igdcc3, Pde7b, Ubl5, Sbno1, Trappc2l, Bnc1, Pdlim5, Rhag, Setd5, Igsf21, C1ORF185, Srr, Rock1, Dsg2, Lgals12, Gbp5, Recql4, Hspa1l,
Ssbp3, Scn11a, Gnao1, Mindy4, Urgcp, Slc25a44, Tmem64, Adam10, Tspan14, Rag1, Kat2a, Aacs, Hacd2, Trappc6b, Arl1, 4833439L19Rik, Chmp1a, Nt5c2, Chac1, Riox2, Ndst1, Slc49a4, C16ORF92, Bmp8a, Nagk,
Armc8, Phyh, Cwc25, Fam110c, Flrt1, Vkorc1l1, B3gnt2, Pdia5, Fam120c, Chst3, Ap1g1, Psmb6, Riok3, Il17a, Fbxw9, Rcan1, Eefsec, Ropn1l, Ccin, Tgif2lx1, Crk, Fat3, Ahrr, Fras1, Mocs2,
Wdr74, Bmpr2, Thra, Dab2ip, Actr2, Galnt2, Six1, Tmem97, Asah1, Add1, Dhx34, SLC22A24, Col24a1, Aggf1, Bcat2, Disc1, Ccdc25, Cyba, Hmgcr, Trim26, Tnr, Cdk5rap1, Gnb4, Slc4a10, Kctd10,
Cep250, Akap6, Kif23, Bpnt1, Vmp1, Cwc22, Klk5, Dock3, Cdyl2, Sfrp5, Dok5, Zfp366, D130043K22Rik, Rbm26, Tcf3, Atxn7l3b, Ndst2, Mtpn, Htr2a, ZNF773, Sel1l, Ppan, Dedd, Wdr4, Nt5c

Down-regulated or lower (300):
Cldnd2, Agtrap, Hormad1, Cp, G3bp1, Adipor2, Crygn, Gdf11, Serpinf1, Slc38a4, Sytl3, Depdc7, Get1, Ftcd, Mki67, Matcap1, Prkra, G6pdx, Prr18, Ston2, Pde6c, Dna2, Pla2g12a, Gtpbp10, Mc3r,
Lrig1, Nrf1, Snx22, Pmp22, Parva, Stx18, Acsm4, Tssk4, Steap2, Wfdc9, Rinl, Il17rb, Aldh9a1, Adam11, C19ORF38, Upk1b, Pyroxd2, Kcnh8, Vsig10, Cecr2, Arfip1, P2rx5, Cav3, Nlrp3, Rft1,
Zc3hav1, Cat, Gdpd4, Spdya, Vwce, Phldb2, Glp1r, Tbc1d16, Kdm2b, Clcc1, Creb3l1, Actr5, Or14j1, Selenov, Slc4a2, Slc25a39, Igf2, Arhgef10, TAS2R41, Plce1, Vcl, Trim28, Rcbtb2, Ttc38, Pm20d2,
Ndufc1, Topbp1, Msto1, Vegfd, Ddx55, Zfp423, Or13j1, Srebf1, ZNF726, Slc15a5, Tmprss11f, Adad2, Wdr31, Amy2b, Mettl21a, Chtf18, Nubpl, Map3k10, Atad5, Tube1, Cxcl5, Gjb6, Fan1, KIAA1804, Wnt6,
Krtdap, Or10v1, Ptpn13, Pcca, Gcsh, Or52b4, Unc13c, Rarres2, Pbxip1, Prrx2, Sntb1, Ctxn2, Marco, C1ORF52, Zxdc, Lrrc18, Chrna3, Uap1l1, Odad1, Ttk, Ocm, Sox13, Chrm5, C21ORF62, Cln6,
Dlk1, Or1m1, Slc13a3, Rassf4, SERPINB1, Atp5pf, Ikzf2, C1ORF50, Tmem45b, Tmem41a, LOC102723903, C1ORF228, TAS2R16, Ccnd3, Agbl1, B3gnt5, Masp2, Cenpi, Tex11, Tjp3, Pold4, Prss42, Tmx1, Upp2, P2rx6,
Slc16a3, Crebl2, Mfsd6l, Mier1, Sowahb, Fchsd2, Orai1, Ccdc180, Cfd, Vwa5a, Manba, C2, Shd, Tespa1, Plpp2, Ttc34, Or4n5, Lax1, Tpcn2, Tmem106c, Trim56, Naga, Mmel1, Tspan6, Slc11a2,
Tie1, Fam181b, Ttr, Hopx, Hmga1, Fam174a, Klhl1, Rcan3, Mmp14, Kcnh2, Epyc, Fcf1, Cldn4, Slc26a5, Clic6, Adpgk, Cdc50b, Mmp3, C5ORF46, Htra2, Nxnl2, Slc39a12, Cdh3, Tpra1, C1ql2,
Spink8, Pou2af3, Slc25a34, Klc4, Itga2, Vpreb3, ZNF566, Txnrd1, Tspan8, Dydc1, Adam21, Ell3, Gucy2f, Or13a1, Mmp15, Osbpl7, Sp1, Tafa4, Kctd8, Sult6b1, Usp40, Pla2g7, Mmp7, Rab11a, Heatr6,
Mapk15, Ddx60, C16ORF54, Eif1b, Hspg2, Pdk4, Ccl25, ZNF627, Nfkbid, Camp, Col4a5, Atp13a4, Pafah1b3, Adgrf4, Kif18b, Mtm1, Sgpp2, Pappa, Kcnj16, Ahcyl2, Itga3, Gpn3, Tubd1, Sil1, Hectd3,
Lgals3bp, Rpgr, Pld5, Ano2, Slc2a4, Rpl3l, Cfl2, Abcc8, Glb1l3, Prps2, Clrn3, Nsun4, Taok2, Gast, Serpind1, Padi2, Lcp2, Fam124b, Wnt2b, Mogat1, Acbd7, Pgghg, Zfp30, Ttc4, Snx4,
Pbld1, Alpk3, Eml3, Frrs1, Mfsd2a, Rp1, Gpha2, Nodal, Shroom1, Pank2, Lgsn, Tmprss12, Lhx5, Lrat, Lsm5, Or1j1, Cubn, Bpifc, Tmem225, Chpt1, Pkd2l1, Or52l1, Cdc45, Caprin2, Dach2
